# lethal congenital contracture syndrome

Organism: Drosophila melanogaster
Source: Alliance of Genome Resources disease annotations
Evidence codes: IEA electronic annotation

A syndrome characterized by congenital nonprogressive joint contractures. The contractures can involve the upper or lower limbs and/or the vertebral column, leading to various degrees of flexion or extension limitations evident at birth.

Associated genes (1):
- Drp1 (Dynamin related protein 1): implicated via orthology, IEA based on VPS1 (Sce)

Further genes annotated to more specific terms (9):
CG43373 Egfr Gle1 MnM niki Nrx-IV shi shot sktl

Identifier: DOID:0060558
Parent terms: is a autosomal recessive disease; is a spinal disease; is a physical disorder; is a arthrogryposis multiplex congenita; is a syndrome
Child terms with annotated genes: lethal congenital contracture syndrome 1 (1); lethal congenital contracture syndrome 2 (1); lethal congenital contracture syndrome 3 (1); lethal congenital contracture syndrome 4 (1); lethal congenital contracture syndrome 5 (1); lethal congenital contracture syndrome 7 (1); lethal congenital contracture syndrome 8 (1); lethal congenital contracture syndrome 10 (1); lethal congenital contracture syndrome 12 (1)
